Gene set: TG(22:1(13Z)/24:0/22:5(7Z,10Z,13Z,16Z,19Z))
Species: Homo sapiens
Database: Harmonizome dataset HMDB Metabolites of Enzymes
Link: http://www.hmdb.ca/metabolites/HMDB51524
Set type: metabolite
Association: protein-metabolite associations by manual literature curation
Measurement: association by literature curation

Genes (34):
CEL, LIPF, APOC3, MOGAT2, CPT1B, LPL, CD36, MOGAT3, P4HB, PNLIPRP1, CES1, PLB1, CPT2, APOE, LIPA, SLC27A1, LIPE, DGAT1, MOGAT1, DGAT2, MGLL, CETP, LIPC, MTTP, APOA1,
APOA4, PNPLA4, APOB, APOA5, PNLIPRP2, CPT1A, PNLIP, LIPG, PNPLA3
